GO term: calcium-independent cell-matrix adhesion
Species: Canis lupus familiaris
Database: Gene Ontology annotations
Description: The binding of a cell to the extracellular matrix via adhesion molecules that do not require the presence of calcium for the interaction.
Identifier: GO:0007161
Parent terms: is a cell-matrix adhesion
Aspect: biological process
Evidence codes: IBA biological aspect of ancestor; IEA electronic annotation

Genes annotated directly (1):
- VWA2 (von Willebrand factor A domain containing 2): involved in, IBA; IEA
